Organism: Arabidopsis thaliana
Source: UniBind robust binding sites (part 2 of 3)
Method: ChIP-seq peaks with a well-placed motif match, within 1000 bases of a transcription start site

Genes with a site, most supported first, continued:
AT3G13130, ATSPO11-1, AT3G13180, AT3G13190, AT3G13275, AT3G13310, AT3G13335, AT3G13340, WIP3, sks13, AT3G13430, TBP1, DIN4, AT3G13510, FUS9, AT3G13600, AT3G13660, AT3G13670, PRA8, MIR823, AT3G13740, ATBFRUCT1, RHD3, AT3G13880, AT3G13940,
AT3G13980, ATBRXL2, AT3G02825, NF-YA6, AT3G14067, CAX9, AT3G14075, LSM1B, AT3G02855, HAOX1, AT3G14140, HAOX2, AT3G14160, AT3G14172, ASIL2, AT3G02895, GLIP4, AT3G14250, AT3G14330, AT3G14340, AT3G14360, UBP25, NCED3, NTMC2T6.2, AT3G14595,
CYP72A15, AT3G14700, MPK19, AT3G14840, TBL41, AT3G14870, AT3G14890, EMB3120, AT3G14910, HEME1, DJ1A, AT3G15090, AT3G15180, AT3G03035, AT3G03045, AT3G03055, AT3G03065, AT3G15220, AT3G15240, AT3G15250, AT3G15251, AT3G03075, SPL5, AT3G15280, AT3G15290,
AT3G15351, AT3G15356, AT3G15357, AT3G15420, AT3G15430, NAC3, AT3G15520, AT3G15534, IAA19, AT3G15548, AT3G15550, AT3G15630, AT3G15635, AT3G15780, MBD11, AT3G03165, AT3G15909, AT3G03195, AT3G15940, NAI2, AT3G15980, PDX1.2, PDIL1-6, AT3G16117, AT3G16120,
PSAH-1, AT3G16160, AAE13, AT3G16175, AT3G03225, NSP1, AT3G16510, AT3G16530, RALF23, SWEET16, AT3G16700, AT3G16800, AT3G16840, AT3G16850, AAE7, AT3G16940, AT3G16990, UBC32, HCF107, AT3G17250, AT3G17365, AT3G17370, RPL3P, CRSH, AT3G17500,
YSL5, AT3G17680, CNGC19, GAD5, AT3G17800, PYD1, JAZ3, AT3G17920, AT3G17950, XPL1, HON4, BGLU43, BGLU44, AT3G03635, AT3G18170, AT3G18210, AT3G18215, BTS, AT3G18350, AT3G18360, AT3G18362, AT3G03725, AT3G03735, NUC-L2, AT3G18620,
WNK6, LPAT5, AT3G18860, Tic62, AT3G18915, AT3G18930, AT3G18950, MEF20, ETP1, AT3G19000, AT3G19002, AT3G19100, PREP1, PARC6, AT3G19274, AT3G19340, MPC, AT3G19390, ATCAD4, AT3G19500, AT3G19540, PUT5, AT3G19560, BUB3.1, AT3G19595,
AT3G19690, AT3G19920, AT3G19970, AT3G20010, AT3G20015, AT3G20170, PUM5, AT3G20300, PYRB, AT3G20340, CPK9, PAP18, DDL, AT3G20555, AT3G20640, AT3G03975, AT3G20680, AT3G20690, AT3G20710, AT3G20720, AT3G20820, AT3G20898, AT3G20900, PSBTN, RBL,
BBX32, 4CL5, GLTP3, UGT84A2, AT3G21600, AT3G21620, AT3G21670, AT3G04145, ICL, AT3G21781, CYCP2;1, BBX31, AT3G22100, IQD5, POP2, AT3G22250, AT3G22440, ATECP31, AT3G22510, AT3G22670, HMT3, ELIP1, AT3G22845, DMC1, APS1,
AT3G22910, ARFC1, AT3G22970, IAA7, AT3G23060, AT3G23080, XRCC4, TDR1, AT3G23325, MIR853, EDA6, AT3G23480, AT3G04475, AT3G04495, AT3G23530, AT3G04575, KINESIN-12B, AT3G23700, Tic22-III, AT3G04595, GAE6, BAM1, BLI, HSP60, GATA1,
GR1, AT3G24190, NCED6, AT3G24240, VRN5, AT3G04685, MSH7, MBF1C, ALDH2C4, AT3G04775, AT3G24612, AT3G24614, AT3G24615, TRM34, AT3G04815, AT3G24780, AT3G24790, AT3G24840, AT3G24929, AT3G25160, AT3G25240, AT3G25400, AFH1, GLYR1, LAG1,
AT3G25640, AT3G25700, AT3G25805, AT3G25840, AT3G25880, NIMIN-2, HMT-1, AT3G26000, AT3G04995, AT3G26135, AT3G26147, CYP71B23, AT3G26440, AT3G05055, AT3G26560, AT3G26612, PES2, SKL1, AT3G26910, AT3G26935, YSL6, AT3G27025, TOM20-3, AT3G27210, GTE8,
AT3G27270, AT3G27330, AT3G27360, SDH2-1, SGF29a, AT3G27470, AT3G27540, AT3G27680, AT3G27770, AT3G27809, MYB21, AT3G27870, AT3G27910, KLCR2, TBL22, AT3G28430, AT3G28590, AT3G28690, AT3G28695, AT3G28700, MYB30, AT3G29033, AT3G29075, AT3G05695, AT3G29305,
AT3G29310, PHS1, AFP3, AT3G05945, MYB121, AT3G30460, ABCG38, AT3G42150, DAYSLEEPER, AT3G42860, AT3G43110, TES, ZIFL2, AT3G44100, AT3G44160, NEK6, NIT1, AT3G44326, AT3G06775, AT3G44380, HIRA, AT3G44703, ADT4, KP1, AT3G44753,
ACD1, AT3G44950, AT3G45040, AT3G45050, AT3G45230, AT3G45310, AT3G07135, TET3, DOF6, AT3G45730, AT3G45750, PHOT1, AT3G45820, AT3G45830, AT3G07315, HTB9, AT3G46020, HTB11, RPS15AD, UXS5, AT3G46450, UBC13, SOS5, TIM9, MBD5,
TRFL1, AT3G46600, AT3G07505, MIR5651, RDUF1, AT3G46630, PCL1, PTAC16, AT3G07545, RABA2c, PHT4;3, AT3G47010, AT3G47020, ftsh7, AT3G47080, AT3G47160, MIR5645a, PLC8, AT3G07705, AT3G47295, ASN1, AT3G47341, AT3G07765, LHCA4, CDF3,
AT3G07775, AT3G47540, AT3G47580, PYE, EB1a, AT3G47965, EDS1, AT3G48115, AT3G48120, WNK3, AT3G07945, AT3G48390, AT3G48440, AT3G48510, KING1, AT3G48570, GAMMA CAL2, CXE12, AT3G48745, AT3G48800, AT3G48810, AT3G48820, AT3G48830, AT3G48980, AAE3,
AT3G49070, AT3G49140, AT3G49220, AT3G49270, AT3G49307, AT3G49310, NAC062, AT3G49540, ATG13, AT3G49650, PSK4, AT3G49796, AT3G49820, AT3G49830, AT3G49840, ARLA1C, AT3G49930, CYCD3;3, PEN3, KICP-02, CEJ1, AT3G50290, MAPKKK20, AT3G50380, OBP1,
AT3G08125, AT3G08130, KRP2, AT3G50650, AT3G50690, MIR8167c, GATL2, AT3G50800, AT3G08165, PSBO2, COR413-PM2, AT3G50845, AT3G50850, AT3G50860, HB28, AT3G50910, LPPepsilon1, PLP3a, LTI30, XERO1, AT3G51000, STY1, AT3G51200, AT3G51230, F3H,
AT3G51250, AT3G08190, AT3G51360, AT3G51370, AT3G51440, AT3G51470, AT3G51530, AT3G51540, AT3G51670, SDR2, AT3G51730, IMK2, AT3G51750, ATG2, EM1, G4, SAC8, CAX3, AT3G51890, SULTR3;1, HSFA7A, AT3G51980, AT3G51990, AT3G52060, AT3G52070,
NRPB11, AT3G52100, AT3G08230, AT3G52105, AT3G52110, SEX4, PHF1, AT3G52220, AT3G52230, PUB22, AT3G52470, AT3G52500, OFP6, AT3G52526, AT3G08290, AT3G52740, MDAR1, AT3G52920, FBA8, AT3G52990, PP2-A15, AT3G53010, AT3G53040, AT3G53170, NodGS,
RTFL1, AT3G53380, AT3G53390, AT3G53400, AT3G53470, AT3G53640, AT3G53650, CHX20, AT3G53775, Fes1B, AT3G53830, AT3G53850, AT3G53950, AT3G54000, HCEF1, AT3G54130, AT3G54360, AT3G54363, AT3G54366, AT3G08390, AT3G08395, AT3G54440, AT3G08405, AT3G54500, AT3G54510,
BZIP25, AT3G54625, AT3G54680, PHT1;7, CDT1B, AT3G08415, AT3G54760, AT3G08430, AT3G08435, AT3G54830, AT3G54880, LHCA1, PDIL1-3, ABCG16, AT3G08455, AT3G08465, AT3G55410, EXPA16, AT3G55570, P5CS2, ROPGEF6, AT3G55780, AT3G55795, SBPASE, EPC1,
AT3G55860, AT3G55935, AT3G55940, AT3G56020, AT3G56030, UGP3, AT3G56050, AT3G56080, AT3G56085, FER3, MRLK, AT3G56140, AT3G56160, CAN, AT3G56260, AT3G56270, AT3G56290, AT3G56300, AT3G56320, AT3G56330, AT3G56350, AT3G56360, AT3G56370, HIT3, AT3G56580,
AT3G56600, SIB1, AT3G08705, AT3G56750, AT3G56880, AT3G08785, PSRP5, AT3G56920, AT3G08795, CRD1, AT3G57010, AT3G08815, AT3G08825, ARR9, CBL, AT3G57060, AT3G57062, AT3G57100, AT3G57110, BPG2, PrfB3, AGL16, AT3G57370, AT3G57380, AT3G08905,
AT3G08925, AT3G57460, SIP2, AT3G57540, NAGK, AT3G57570, AT3G08965, SCE1, AT3G57890, AT3G57970, AT3G09025, AT3G58035, SINAT2, AT3G58060, PDCB5, AT3G58110, AT3G58140, AT3G58440, AT3G58450, SPP1, AT3G58640, AT3G09145, WRKY69, CSY2, AT3G58760,
GAUT15, AT3G58795, PMD1, AT3G58980, IPMI1, PAO3, AT3G59110, AT3G59200, AT3G59210, PRN, AT3G59340, AT3G59350, AT3G59470, AT3G59480, AT3G59490, AT3G59500, AT3G59580, AT3G59660, AT3G59670, AT3G59765, SAC9, AT3G59780, LETM1, AT3G59850, AT3G59870,
AT3G59940, SK13, AT3G09355, AT3G60110, AT3G60150, DL1E, AT3G60200, AT3G60238, SHOT1, AT3G60490, AT3G09425, AT3G09435, AT3G60540, CDS5, ATG8G, AT3G60780, MAP65-4, AT3G60850, AHL18, AT3G09495, FLA10, AT3G60910, AT3G60966, AT3G60980, CYP76C7,
NTMC2T4, PP2-A13, AT3G61170, LCR8, LCR52, MYB17, AT3G61260, AT3G61290, SK21, CYSC1, SYP73, LHCA2, AT3G61560, SLD1, AT3G61610, AGP20, AT3G61680, AT3G61690, SDG14, AT3G61750, AT3G61755, AT3G61800, AT3G61826, AT3G61829, RS31,
AT3G61870, AT3G61900, AT3G61930, AT3G61960, AT3G62060, AT3G62070, PIL2, IAA30, AT3G62110, AT3G62120, LCD, AT3G62140, ABCB21, AT3G62180, AT3G62190, AT3G62260, SAF1, AT3G62450, AT3G62570, AT3G09815, AT3G62590, ATERDJ3B, AT3G09825, AT3G09835, AT3G62615,
AT3G62630, AT3G62640, AT3G09855, AT3G09865, AT3G62695, ABCC14, AT3G62710, XT1, ATGSTF13, AT3G62790, AT3G62820, AT3G62940, AT3G62970, TIR1, EDL3, AT3G63070, GPX5, OEP6, FAP1, PLP9, AT3G63210, BIL4, AT3G63340, AT-HSFA7B, TRM5,
AT3G63460, scpl40, AT3G63480, EMB3126, TTA2, AT3G63510, CCD1, BRCA2(IV), SD3, AT4G00030, AT4G00040, UNE11, AT4G00085, AT4G00170, AT4G00200, AT4G03535, AT4G03545, AT4G03555, RLK4, AT4G03585, ANTR2, GPAT8, BAM2, AT4G00530, NAD-ME2,
AT4G00580, AT4G03665, KEA2, FRI, AT4G00695, AT4G03715, AT4G00700, AT4G00750, AT4G00810, AT4G00840, GIF3, AT4G00920, AT4G00953, AT4G00990, AT4G03805, AT4G03815, PYL7, AT4G03845, TROL, ADNT1, AT4G01110, GBF2, AT4G01130, AT4G01150, AT4G01280,
UMAMIT29, NTM1, NAC069, AT4G01575, AT4G01590, AT4G01593, AT4G01610, AT4G01670, AT4G01671, AT4G03955, WRKY47, AT4G01760, AGY1, KCO5, AT4G01860, AT4G01865, AT4G01880, AT4G01883, AT4G04035, NFU1, STS, AT4G02005, AT4G02110, AT4G02120, SUS3,
AT4G02320, XT2, AT4G02530, U5.7, AT4G04195, AT4G02550, AT4G02555, AT4G04205, EOL1, AT4G02690, NET1C, EMB3129, AT4G02860, AT4G02880, AT4G04305, UBQ14, AT4G04335, AT4G02940, AT4G03010, AT4G03020, AT4G03030, AT4G03100, AT4G03150, NET3B, GRH1,
AT4G03200, XTH9, PETC, AT4G03340, AT4G04535, SRF3, AT4G04625, RMA1, TPC1, AT4G03820, FIB, RbcX1, APR1, ATPC1, AT4G04690, AT4G04750, AT4G04965, CLS, AT4G04957, GSL1, FBS3, NDB2, UBQ11, AT4G05070, AT4G05071,
MYB74, PSBQ-2, UBQ10, AT4G06534, RAP2.9, AT4G07390, AT4G07408, AT4G07825, AT4G05285, AT4G07995, ORP1C, AT4G08230, AT4G08240, AT4G08330, SAPX, SAH7, AT4G08876, FBW2, AT4G09035, AT4G05695, AT4G09060, AT4G09100, AT4G09110, AT4G09420, AT4G09432,
AT4G09500, AT4G09630, AT4G09649, ATPD, AT4G09750, AT4G09775, TT8, CYTC-2, AT4G10080, AT4G10150, LHCB5, AT4G10360, CID12, AT4G05810, AT4G10730, AT4G05815, AT4G10740, AT4G10750, AT4G10820, KLCR1, AT4G10843, AT4G10910, AT4G10930, UGE5, AT4G10970,
NDPK3, MTSSB, CRF1, AT4G11175, BTI2, AT4G05875, AT4G11320, MPK5, AT4G11350, AT4G11355, RHA1B, RHA1A, AT4G11560, AT4G11570, GPX6, AT4G11800, MIR8172, PLDGAMMA2, AT4G11845, AGL14, AT4G11910, PGRL1B, AT4G11990, AT4G12005, AT4G12070,
SMO1-1, AT4G12115, AT4G05965, AT4G12130, AT4G12210, AT4G12270, CYP706A7, AT4G05985, AT4G12370, AT4G12410, TPPF, AT4G12690, AT4G12700, PSAL, scpl20, AT4G12990, AT4G13010, AT4G13030, AT4G13160, AT4G13180, AT4G06010, AT4G06015, AT4G13245, NYC1, AT4G13400,
IIL1, SUVH9, MYB79, AT4G13530, AT4G13575, AT4G13590, PTAC5, AT4G13840, GR-RBP2, HOG1, AT4G13970, SBP1, SBP2, AT4G14260, AT4G14270, AT4G14290, AT4G14300, AT4G14310, AT4G14315, ACD6, AT4G14420, AT4G14490, AT4G14500, AT4G14530, NF-YB3,
IAA14, ELIP2, PPD1, AT4G14720, AT4G14730, AT4G14740, AT4G14805, AT4G14810, MIR780, HSP1, AT4G14900, AO1, TUA6, MAPR4, AT4G15070, AT4G15075, AT4G15080, CYP97B3, AT4G15140, ABCG42, AT4G06295, BBX30, AT4G06300, BBX9, AT4G15270,
AT4G15470, UGT84A1, IAGLU, CLA1, AT4G15620, AT4G15630, AT4G15740, AT4G15750, AT4G06335, RALFL33, AT4G15955, AT4G16050, AT4G16146, AT4G16150, AT4G16155, ATOEP16-2, AT4G16180, AT4G16190, AT4G16260, AT4G16330, OPT3, AT4G16380, AT4G16442, AT4G16490, AT4G16500,
AT4G16510, RGF6, ATG8F, AT4G16540, AT4G16560, PGSIP8, AT4G16640, AT4G16650, AT4G16660, AT4G16680, AT4G06425, ACX1, AT4G16770, PLA-I{beta]2, AT4G17098, AT4G06675, AT4G17280, NS1, G2484-1, AT4G17350, AT4G17420, RAB1C, AT4G17540, G3Pp4, AT4G17560,
AT4G17610, AT4G17612, CBL1, AT4G17720, SYP23, AT4G17765, AT4G17800, AGD8, AT4G17975, SSP4b, AT4G18150, WRKY28, AT4G18220, AT4G18230, SS4, KAT2, GOX3, DEG5, AT4G18520, AT4G18530, AT4G18580, AT4G18590, MRH1, CIPK12, AT4G18810,
AT4G18815, BEH3, AT4G18920, AT4G18940, AT4G18950, AtS40-3, EDR2, AT4G19110, AT4G19130, AT4G19140, CYP707A1, AT4G19380, AT4G19390, MIR168a, AT4G06885, AT4G19420, AT4G19450, AT4G19480, AT4G19485, VPS54, AT4G19550, CYCT1;2, RING, AK-HSDH II, AT4G06935,
AT4G19975, AT4G20040, AAH, AT4G20362, AT4G20690, AT4G20700, AT4G20760, AT4G20830, AT4G20840, AT4G21010, AT4G21020, AT4G21060, AT4G21170, ATERDJ2B, ATK1, PSBQA, AT4G06995, AT4G21310, HSA32, B70, PUB8, FBS2, AT4G21515, SPHK2, SPHK1,
AT4G07020, VAL3, AT4G21570, ENDO5, AT4G21910, AT4G21926, AT4G21930, CPK15, WRKY31, SRF8, KT2/3, ISU1, AT4G22240, AT4G22290, AT4G07070, AT4G07075, MIR8176, AT4G22320, ORP2A, TPPG, AT4G22610, MYB85, AT4G22730, SMO1-2, ACR7,
AT4G07105, AT4G22820, LDOX, PGR5-LIKE A, NYE1, PYR4, AGL19, AT4G23000, TRM11, AT4G23050, AT4G07110, U1.2, TET5, AT4G23420, AIRP1, AT4G23490, AT4G07130, AT4G23530, AT4G23620, BTI1, CDPK6, CHX17, CRF2, AT4G23770, AT4G23910,
UGE2, CSLG1, AT4G07235, AT4G07240, ALL1, AT4G24100, AT4G24110, SHD, ACBP3, AT4G24231, AT4G07250, WRKY7, GH9A3, AT4G24265, AFB4, CIPK8, AT4G24480, AT4G24565, DIC2, REN1, HB22, FC2, AT4G24760, ECIP1, AT4G07285,
AT4G24805, AT4G24830, AT4G24920, FSD1, PMSR4, OLEO1, AT4G25260, SHB1, ZFWD1, AT4G07385, CBF2, SLK1, ACYB-2, AT4G25580, AT4G25620, ACD1-LIKE, AT4G25660, AT4G25670, AT4G25680, AT4G25690, AT4G25800, GPP1, ORP4A, AT4G25870, CIL,
PIRL8, RPS2, AT4G26120, BGAL12, AT4G26255, MIOX4, AT4G26450, WIP1, CBL3, AT4G26630, FIM1, MAP65-2, AT4G26770, AT4G26810, VTC2, AT4G26860, AT4G26870, MAPKKK16, AT4G26910, AT4G26940, ACO2, AT4G27290, BBX28, AT4G07805, AT4G27350,
AT4G27360, RD26, CIP7, PORB, AT4G07865, AT4G27510, ENODL2, AT4G27530, AT4G27560, AT4G27565, PEL1, AT4G27657, AT4G27720, MIR828, ACBP2, AT4G27840, AT4G27845, PYL10, CRF4, AT4G07975, MYB41, AT4G28140, EXPB3, RMA2, AT4G28290,
AT4G28440, HAE, PHB1, CRU3, CKL6, MRL7, ABCB24, ABCB23, IAA11, PSB28, AT4G28703, YUC8, PSAE-1, AT4G28755, ckl4, AT4G29000, AT4G08045, AT4G29103, AT4G08085, AT4G29310, DER1, PRF4, AT4G29390, AT4G29400, AT4G29610,
AT4G29680, PAO5, NFC5, AT4G29905, AT4G29960, AT4G30060, AT4G30180, VEL1, AT4G30240, AT4G30250, XTH19, AT4G30350, AT4G30490, AT4G30500, GGP3, AT4G30600, AT4G30620, AT4G30630, AT4G30780, AT4G30830, HHP2, AT4G08385, SIP3, AT4G08415, AT4G31010,
AT4G31070, AT4G31075, AT4G31080, AT4G31115, AT4G31270, AT4G31290, AT4G31310, AT4G31330, AT4G31340, CYP83B1, AT4G31510, WIN2, AT4G08585, AT4G08595, AT4G32100, AT4G32105, AT4G32140, AT4G32285, AT4G32290, AT4G32330, CESA1, AT4G32440, AT4G32480, KT5, AT4G32610,
AT4G32620, PERK14, AT4G32750, AT4G32760, AT4G32765, VTE1, AT4G32860, AT4G32870, AT4G32920, GAMMA-VPE, GLDP1, AT4G33080, AT4G33150, AT4G08785, ADR1-L1, AT4G33310, AT4G33420, BAK1, AT4G33440, AT4G33467, KUP5, AT4G33540, AT4G33550, AT4G33560, AT4G33625,
EX1, AT4G33770, AT4G33905, AT4G33910, AT4G33920, OST1, AT4G33980, ABF3, MBR2, CAD5, ALDH3I1, AT4G34270, AT4G34280, AT4G34290, AT4G08965, AT4G34320, XLG2, AT4G08985, RRTF1, AT4G34450, CAP1, AT4G34500, GBF6, AT4G34630, SQS1,
ADC2, AT4G34730, ASE2, AT4G34750, AT4G34790, MRL1, AT4G34840, ROC5, AT4G34920, AT4G34975, AT4G09065, CAT2, AT4G35160, AT4G35170, AT4G09115, AT4G09125, LOG5, AT4G35240, HCF244, CLC-E, AKR2, PIRL4, AT4G09155, AT4G09185, AT4G09195,
DAW1, NTL9, AT4G09235, AT4G35670, AT4G35720, LTO1, SEN1, STY17, AT4G35840, AT4G35850, AT4G36010, CSDP1, AT4G36032, NAC076, GATA7, AT4G36245, SFH12, AT4G36600, AT4G36610, AT4G36700, AT4G09365, HVA22K, AT4G09375, GBF1, BEH2,
AT4G36820, AT4G36850, BLH2, IRX14, AT4G09405, LEJ2, AT4G36945, AT4G36960, AT4G36980, ACD2, AT4G37180, AT4G37220, AT4G37240, AT4G09485, MYB73, CYP81D4, AT4G37380, BRU6, KAI2, AT4G37480, AT4G37510, HLS1, AT4G09515, ACA2, SHR,
PCK1, AT4G37895, AGL21, DOF4.7, AT4G38005, AT4G38060, AT4G38213, AQI, AT4G38350, LAZ1, EXLA2, AT4G38401, AT4G38405, AT4G38410, ROPGEF1, AT4G09705, AT4G09725, AT4G38660, AT4G38670, GRP2, AT4G38700, ROC1, AT4G38810, AT4G09755, AT4G38905,
AT4G38932, AT4G38940, AT4G38950, BBX19, FBA2, SHL1, IMPL2, AT4G39130, AT4G09825, SEC14, APL3, CAD9, AT4G39360, AT4G39420, AT4G39610, AT4G39615, EMB2453, AT4G39630, AGT2, AT4G39670, AT4G39700, PLAT1, MIPS1, AT4G39838, AT4G39925,
AT4G39930, AKN2, AT4G39952, AT4G39970, DHS1, AT4G09985, AT4G39985, RABA4B, SNRK2.7, AT4G40011, AT4G40065, AT4G40070, AT5G01050, AT5G01075, AT5G01210, AT5G01260, CPL2, AT5G01300, AT5G00765, AT5G01350, AT5G01420, AIRP2, LHCB4.1, LECRKA4.3, AT5G01570,
FER1, BRCA2B, AT5G01670, AT5G01740, AT5G01760, CIPK15, AT5G01850, AT5G01880, AT5G01881, AT5G01990, AT5G02000, SIS, AT5G02090, UNE18, OHP, Fes1C, AT5G02160, FHL, AT5G02220, AT5G02230, EXPA9, ABCI20, AT5G02280, MYB3R-5, AT5G02330,
AT5G02350, MT2B, PLL2, AT5G02430, AT5G00855, Hsp70-2, HSC70-1, AT5G02550, AT5G02570, AT5G02580, AT5G02650, SGR9, GSTL1, GSTL3, PRR7, AT5G02815, RHL2, AT5G00880, AT5G02830, LCL1, AT5G02860, UPL4, AT5G02910, AT5G02940, AT5G02950,
AT5G02960, AT5G02970, iqd2, IMPA-9, LPPgamma, AT5G03140, P58IPK, AT5G00905, CPUORF47, UBQ3, AT5G03250, AT5G03285, IDH-V, AT5G03330, AT5G03460, AT5G03495, RAB8C, AT5G03560, IREG2, ATMDAR2, PTL, HSFA3, AT5G03905, CPSRP54, AT5G04000,
AT5G04030, SDP1, AT5G04090, AT5G04250, AT5G04270, MIR172b, AtRZ-1c, ZAT6, AT5G00955, NAMT1, NAC2, AT5G04460, VTE5, AT5G04500, SIR, AT5G04710, ADR1-L2, AT5G04730, AT5G04830, AT5G04885, NOL, AT5G04920, AT5G04960, AT5G05200, AT5G05210,
AT5G05220, AT5G05250, AT5G01045, CHIL, AT5G05280, AT5G05285, EXPA2, AT5G05330, AT5G05350, AT5G05370, PRA1.B3, AT5G05400, DREB2A, AT5G05430, AT5G05435, AT5G05480, SYN1, AT5G05530, SDN2, AT5G05790, AT5G05795, ATL43, PIRL1, UGT76C2, UGT76C1,
AT5G05965, GPAT7, AT5G06220, DPA4, AT5G01255, NHL3, AT5G06370, AT5G06380, AT5G06400, ABCG22, UBP12, LEA4-5, SRF2, AT5G06970, AT5G06980, AT5G07030, AT5G07090, AT5G01295, PRA1.B6, ATS3, BAG3, RBL3, XBAT33, AT5G01385, ML4,
AT5G07340, AT5G07620, AT5G07640, AT5G01425, XXT3, AT5G07740, AT5G07760, AT5G07770, GUS2, PIA1, AT5G07850, DGK1, TOM5, AT5G08050, AT5G08075, SYP132, AT5G01475, AT5G08139, AT5G08240, FTRA2, AT5G08430, AT5G08560, AT5G08565, AT5G08580, SNRK2.1,
AT5G08630, FLS1, AT5G08670, AT5G08680, ATAF2, AT5G01615, AT5G09225, SRT2, AT5G09370, EICBP.B, TOC64-V, AT5G09430, EXL4, DIC3, PELPK2, U2.5, MTHSC70-2, AT5G09620, MGT7, HAM2, HEC3, AT5G09760, IDL3, ABCF2, AT5G09940,
PROPEP4, TGA4, AT5G10070, AT5G10080, AT5G01655, AT5G01675, AT5G10130, FLC, AT5G10150, MIPS3, AT5G10190, ANNAT7, AT5G10235, AT5G10390, AGP4, AT5G10435, MSL2, NET2C, GTE2, AT5G10580, AT5G01825, AT5G10730, AT5G10740, AT5G10745, AT5G10750,
AT5G10770, UBP22, MIR156d, AT5G10946, AT5G10980, AT5G10990, KNAT4, U6.11p, AT5G11090, SPS2F, AT5G11420, ASP3, EMF1, AT5G11550, AT5G11560, AT5G11565, AT5G11650, AT5G11700, AT5G11710, AT5G11730, AGP15, AT5G11930, AT5G11970, AT5G12043, MED19A,
AT5G12270, LRP1, NF-YA1, AT5G12930, AT5G12980, CLE40, AT5G13100, Pnsl5, AT5G01985, AT5G01995, AT5G02015, AT5G02075, CRN, NEF1, GUN5, PDAT, SIG4, ZIF1, ZIFL1, AT5G13760, AT5G02105, AT5G02115, FZR3, AT5G13845, NACA3,
AT5G13920, KNU, AT5G14130, MPL1, AT5G14260, AT5G02205, PHB5, AT5G14370, RGLG2, AT5G14430, AT5G14470, AT5G14500, DRM2, AT5G02265, AT5G14690, AT5G14710, AT5G14730, CA2, AO, FDH, P5CR, AT5G14880, SAG101, AT5G15000, AT5G15120,
TDP1, AT5G15175, AT5G15180, AT5G15190, AT5G02345, GASA4, CASP5, AT5G15420, AT5G15430, EDL1, CLPB3, AT5G15500, AT5G15510, AT5G15520, BCCP2, AT5G15570, SP1L4, RGP2, AT5G15690, AT5G15790, AT5G15815, AT5G15820, COL1, AT5G15853, TBL19,
AT5G15910, AT5G15950, KIN2, AT5G16010, AT5G16030, AT5G16090, AT5G16120, AT5G16140, PGLCT, AT5G16170, AT5G16200, AT5G16210, AT5G16235, AT5G16240, AT5G16340, AAE5, AT5G16375, CAC1, AT5G16410, AT5G16420, AT5G16460, PFA-DSP5, AT5G16500, AT5G16550, TIC40,
RAD4, DHAR3, TOZ, ITPK1, MYB9, AT5G16810, HSF3, AT5G16990, AT5G17040, UGT78D2, AT5G17165, AT5G17180, AT5G17190, AT5G02685, NAC086, AT5G17280, RVE1, AT5G17305, AT5G17350, AT5G17460, RGL3, AT5G17500, PEX19-2, AT5G17560, AT5G17750,
AT5G17760, AT5G02775, AT5G02785, CAX7, GDH1, AT5G18180, AT5G18190, AT5G18200, AT5G18320, AT5G18340, AT5G18380, AT5G18390, AT5G18407, AT5G18430, NUFIP, AT5G18450, AT5G18460, AT5G18470, Cand7, CHR17, AT5G18630, BMY3, AGP25, SPL7, AT5G18850,
AT5G18910, AT5G18920, AT5G19090, AT5G02945, AT5G02955, AT5G03015, AT5G19100, AT5G19110, AT5G19120, AT5G03065, CLT1, AT5G19390, STT3A, AT5G19860, AT5G19875, AT5G19930, AT5G19940, AT5G20030, AT5G20050, NUDX19, AT5G20100, HBP5, SPX1, AT5G20190, AT5G03115,
PI, DIN10, Phox3, AT5G03175, AL5, BRXL4, AT5G20700, AT5G20740, SUS1, AT5G20890, JAZ12, AT5G21100, AT5G21222, AT5G21900, YLMG2, PAA2, AT5G21940, AT5G21960, AT5G03325, AT5G03335, RHF2A, NAC089, AT5G03395, AT5G22550, AT5G03465,
AT5G22608, AT5G22730, AT5G22788, RER1, AT5G22794, AT5G22820, MGT10, AT5G03535, AT5G22850, HTB2, AAE17, CaS, AT5G23115, HCF136, SCPL34, AT5G03585, NIC2, AT5G23280, STE14A, AT5G23330, AT5G23350, AT5G23380, HMGB6, LCBK1, AT5G23460,
AT5G23470, AT5G03635, AT5G23680, AT5G23690, RUP2, AAP7, AT5G23890, AT5G23950, AT5G24000, SLAH3, AT5G24060, CHIA, AT5G24130, SQP1, AT5G24155, SQE6, AT5G24210, AT5G24215, AT5G03735, GMI1, MEB2, SS1, AT5G24355, IRE1-1, AT5G03755,
PRR5, AT5G03765, TIP, AT5G24610, AT5G24690, AT5G24710, AT5G24735, AT5G24810, AT5G24820, CRY3, COL4, AT5G24970, AT5G24980, AT5G24990, AT5G25020, AT5G25100, AT5G03945, AT5G25240, AT5G25280, AT5G25360, DGR2, CID6, AT5G25550, AT5G25590, AT5G25625,
AT5G04065, AT5G04075, AT5G25756, AT5G04115, AT5G25820, AT5G26010, AT5G26200, AT5G04205, AT5G04215, MAKR1, AT5G26600, IREG3, DPD1, SYP41, AT5G26990, AGL101, AT5G27238, CNI1, AT5G27430, PNC2, ALY1, HTA7, AT5G04435, AT5G27730, AT5G27760,
AT5G04505, TOPP8, AT5G27920, AT5G04615, AT5G28060, AT5G04685, AT5G28160, AT5G28262, BIP1, AT5G28610, AT5G04785, AT5G28620, PHL1, GolS10, AT5G33390, PAP26, OS9, AT5G35450, AT5G35460, AT5G35730, AT5G35870, CCB3, HCF109, scpl1, AT5G05335,
AT5G37010, RVE2, AT5G05455, AT5G37340, AT5G37350, AT5G37490, GORK, AT5G37550, AT5G37670, AT5G37710, AT5G37715, AT5G37790, AT5G05585, AT5G05605, AT5G38130, AT5G38200, AT5G38210, RBCS3B, RBCS2B, GRF3, AT5G38510, AT5G38520, AT5G38590, AT5G05785, AGL77,
AT5G38750, AT5G05845, AT5G05855, AT5G38790, AT5G38830, AT5G39030, ABCB27, PMAT1, AT5G39090, AT5G39240, AT5G39350, AT5G05925, AT5G39410, AT5G39520, AT5G39530, AT5G39535, AT5G39560, AT5G39570, DAU2, CDF2, AT5G39730, AATP1, AT5G40150, AT5G40153, AT5G40155,
SWEET8, AT5G40340, AT5G06035, AT5G06045, AT5G40450, EMB3012, AT5G40645, SDH2-2, AT5G40660, AT5G40670, AT5G40690, AUG6, SYN2, AT5G40855, AT5G40860, MIR5659, AT5G40945, RPL27, AT5G41050, AT5G41060, GDPD2, AT5G41100, AT5G41120, AT5G41170, BEL1,
AT5G41460, BTI3, AT5G41620, AT5G41780, AT5G06205, CIP1, AT5G41800, BIP2, RPN12b, AT5G42050, AT5G42290, CML37, AT5G42440, AT5G42570, CYP71A16, AOS, AT5G42680, DFR, IPK1, U2AF35B, AT5G42825, COR27, UBC18, AT5G43000, RD21B,
AT5G43100, AT5G43150, ZF3, AT5G43400, AT5G43401, AT5G43403, AT5G43540, AT5G43550, TZP, PnsB5, AT5G43770, AT5G43830, ARD4, AT5G43870, AT5G44040, AT5G44050, AT5G44060, AT5G44063, ABCI21, AT5G06565, RING1A, AT5G44283, AT5G44286, AT5G06595, AT5G06615,
AT5G44590, GALS2, AT5G44720, CHR4, AT5G44860, NPR3, AT5G45120, AT5G45275, AT5G45280, MIR168b, AT5G45310, CYP707A3, RPA70C, AT5G45475, AT5G45480, AT5G45490, AT5G45630, AT5G45660, AT5G45670, AT5G45690, AT5G45700, AT5G45740, AT5G45745, RABA1c, AT5G45790,
CIPK19, CIPK20, AT5G45840, NUDT11, AT5G06775, AT5G46085, AT5G46090, AT5G06785, KAT1, AT5G46295, AT5G46297, U6.29, WRKY8, KCO2, AT5G46380, AT5G46390, AT5G06875, NAC096, MYC3, NIG1, AT5G46870, AT5G46873, AT5G46874, HB-7, AT5G46910,
LON2, LIL3:2, BI1, AT5G47160, AT5G47180, AT5G47190, RAB1A, ERF2, AT5G06995, AT5G07005, AT5G47380, AT5G47400, AT5G47420, AT5G47490, RABA5a, AT5G47550, AT5G47590, AT5G47610, AT5G07015, NF-YB2, NUDT2, AT5G47660, AT5G47700, AT5G47710, GAUT4,
PFK2, AT5G48200, AT5G48280, AT5G48290, AT5G48320, RUG2, TGG3, AT5G48430, AT5G48540, AT5G48610, AT5G48655, AT5G48675, ATSDI1, KAT5, PRMT4A, AT5G49100, AT5G49110, AT5G49120, AT5G49138, AT5G49140, GEX2, AT5G49152, AT5G49280, RLP56, AT5G49525,
AT5G49540, BLOS2, U4.3p, AT5G49555, AT5G49560, AT5G49645, XK-2, AT5G49700, GH9A1, AT5G07585, AT5G07595, AT5G50230, PIMT2, AT5G50360, AT5G50361, AT5G50370, CPI1, AT5G50460, HVA22E, AT5G07705, AT5G50860, AT5G50900, CLPC1, AT5G51000, AT5G51010,
CRL, ERD1, AT5G51105, AT5G51110, PABN1, AT5G51130, AT5G51150, AT5G51260, SWI1, AT5G51340, AT5G51390, ATTPPA, PBS2, AT5G51730, AT5G07785, AT5G51740, AHG1, GA20OX2, PGM, AT5G51830, AGL71, AT5G51880, CBF4, AT5G07855, BAG1,
MIR4245, AT5G52070, I-2, GB1, RUP1, AT5G52280, SHOC1, LTI65, AT5G52410, AT5G52420, AT5G52430, AT5G52495, AT5G52500, SCL8, AT5G52550, USP, BETA-OHASE 2, AT5G52580, AT5G52660, AT5G52815, AT5G52820, AT5G07915, AT5G07925, AT5G07935, AT5G52950,
AT5G52960, AT5G52980, AT5G52990, TAP46, AT5G53050, SPDS3, AT5G53140, AT5G53220, AT5G53270, PDV1, CRF3, UBC10, AT5G53310, AT5G07985, PMEPCRF, AT5G53440, ORG1, AT5G07995, ACBP1, AT5G53490, AT5G53570, AT5G53780, AT5G53810, AT5G53820, AT5G53830,
AT5G53910, AT5G08085, TAT7, AT5G08095, HB52, U3D, HGO, AT5G54145, AT5G54165, AT5G54240, CNGC4, ATM2, AT5G08175, AT5G54300, AGD5, AT5G54450, BBX29, AT5G08205, PBP1, AT5G08215, ATK3, G18F, AT5G54760, THI1, SGP1,
AT5G54940, AT5G54950, PDC2, AT5G54970, AT5G54990, FIP2, AT5G55040, AT5G55070, RAN4, VTC5, AT5G55132, AT5G55135, AT5G55180, NHX3, AT5G55570, AT5G55580, AT5G55640, AT5G55660, AT5G55670, BAM4, CRR21, AT5G55770, AT5G55893, AT5G08385, AT5G55950,
AT5G56040, AT5G56100, UBC30, ARP8, AT5G56190, AT5G08435, WIP2, WRKY2, Cpn60beta3, AT5G08585, AGP14, PRF3, CKX3, AT5G56990, ckl12, ABI2, AT5G57070, AT5G57080, AT5G57100, ATLIG4, AT5G57230, AT5G57345, HA3, AT5G57410, AT5G08715,
TCH4, AT5G57610, AT5G08725, CIPK21, AT5G57640, COL5, AT5G57750, AT5G57760, AT5G08775, P1R1, TET15, AT5G57815, AT5G57885, AT5G57887, SKIP1, TIL, AT5G58090, AT5G58100, AT5G58150, AT5G58160, AT5G08830, NET4A, AT5G58330, AT5G58340, WNK4,
OFP3, AT5G58400, SNX2a, AT5G58450, AT5G08840, AT5G58570, AT5G58575, AT5G58620, PSY1, AT5G58660, ROC7, AT5G58720, DDB2, cPT4, AT5G58800, CYP86A1, ftsh9, AT5G58930, AT5G58950, AT5G08880, GIL1, AT5G59080, SBT4.13, AT5G59140, RABA2D,
AT5G08900, AT5G08905, AT5G59260, UXS3, LTP3, AT5G59330, TRP1, AT5G59480, AT5G59490, AT5G59500, ZIP2, RDUF2, BOA, AT5G59690, AT5G59740, RIBA3, AT5G59790, MBD7, RHL41, AT5G08935, AT5G59840, AT5G08940, ADF3, AT5G59900, HTB4,
AT5G59930, AT5G59960, AT5G59990, PRR3, PUM18, RIP5, TET4, ALP, AT5G60430, AT5G60580, HDS, AT5G08960, AT5G60630, AT5G08965, ABCF1, AT5G08975, MYB34, AT5G61100, AT5G61190, AT5G61345, AT5G61350, TOC1, RPE, AT5G61510, AT5G61520

Transcription factor: GBF3 (G-box binding factor 3)
